Organism: Gallus gallus
Source: miRDB v6.0
Method: targets predicted by MirTarget, scored from 50 to 100; a score above 80 is most likely real

Predicted targets, score 80 to 90 (46):
SLC2A11 HMGB1 NDRG1 EPHX1 SUSD5 LOC101747500 KDM3B ADAT1 CDK6 STX17 SLC35A4 LOC425470 SHISA6 ELF5 TSC22D2 ANXA5 MTM1 TNFAIP8L3 MARF1 LZTS3 LHX6 TSNARE1 SEC62 WASHC1 ADAMTS17
PTPRC DNAJC12 PAPD7 TEAD3 NSF STX12 RASA1 RTKN2 HTR1B RNASEH2B IGSF10 LOC107049018 NDST2 NAV3 POLR3B TRPV6 UGGT1 CIB3 NCAM1 BACE1 LDHA

Predicted targets, score 90 to 100 (13):
- UBLCP1 (ubiquitin like domain containing CTD phosphatase 1)
- NUP153 (nucleoporin 153)
- MB21D2 (Mab-21 domain containing 2)
- PACSIN3 (protein kinase C and casein kinase substrate in neurons 3)
- B3GALT2 (beta-1,3-galactosyltransferase 2)
- FBXO11 (F-box protein 11)
- TNRC6C (trinucleotide repeat containing 6C)
- USP46 (ubiquitin specific peptidase 46)
- CCDC9B (CCDC9B coiled-coil domain containing 9B)
- NADK (NAD kinase)
- PRPF6 (pre-mRNA processing factor 6)
- FBXL2 (F-box and leucine rich repeat protein 2)
- GRAMD1B (GRAM domain containing 1B)

Transcript models since retired from RefSeq, score 80 or more (28):
- XM_015282279
- XM_004951077
- XM_417632
- XM_015286893
- XM_015277235
- XM_015278649
- XM_427629
- XM_015282284
- XM_015282285
- XM_004938143
- XM_015294527
- XM_015300197
- XM_015279837
- XM_015277735
- XM_015276706
- XM_015278660
- XM_015292264
- XM_015298758
- XM_015294526
- XM_004942075
- XM_015287475
- XM_015292610
- XM_015288329
- XM_015300196
- XM_015280092
- XM_015292263
- XM_015294530
- XM_015297580

microRNA: gga-miR-6611-5p
